Gene set: ROR2
Species: Homo sapiens
Database: Harmonizome dataset KEA Substrates of Kinases
Description: receptor tyrosine kinase-like orphan receptor 2. The protein encoded by this gene is a receptor protein tyrosine kinase and type I transmembrane protein that belongs to the ROR subfamily of cell surface receptors. The protein may be involved in the early formation of the chondrocytes and may be required for cartilage and growth plate development. Mutations in this gene can cause brachydactyly type B, a skeletal disorder characterized by hypoplasia/aplasia of distal phalanges and nails. In addition, mutations in this gene can cause the autosomal recessive form of Robinow syndrome, which is characterized by skeletal dysplasia with generalized limb bone shortening, segmental defects of the spine, brachydactyly, and a dysmorphic facial appearance. [provided by RefSeq, Jul 2008] (NCBI Entrez Gene Database, 4920)
Link: http://www.ncbi.nlm.nih.gov/gene/4920
Set type: kinase
Association: substrate-kinase associations from low-throughput or high-throughput phosphoproteomics data
Measurement: association by data aggregation

Genes (1):
ROR2
